Gene list: cisapride
Species: Homo sapiens
Database: Harmonizome dataset Guide to Pharmacology Chemical Ligands of Receptors
Description: The amide resulting from formal condensation of 4-amino-5-chloro-2-methoxybenzoic acid with cis-1-[3-(4-fluorophenoxy)propyl]-3-methoxypiperidin-4-amine. It has been used (as its monohydrate or as its tartrate) for the treatment of gastro-oesophageal reflux disease and for non-ulcer dyspepsia, but its propensity to cause cardiac arrhythmias resulted in its complete withdrawal from many countries, including the U.K., and restrictions on its use elsewhere. (Chemical Entities of Biological Interest Ontology, CHEBI_3720)
Link: http://www.guidetopharmacology.org/GRAC/LigandDisplayForward?ligandId=240
Set type: ligand (chemical)
Association: receptor-ligand (chemical) associations by expert curation
Measurement: association by literature curation

Genes (2):
HTR4, HTR7
